# KCNJ8

Organism: Homo sapiens
Source: miEAA, NPInter mature

microRNAs (28):
hsa-miR-101-3p, hsa-miR-1252-5p, hsa-miR-134-5p, hsa-miR-144-3p, hsa-miR-16-1-3p, hsa-miR-16-2-3p, hsa-miR-181a-3p, hsa-miR-181b-5p, hsa-miR-1910-5p, hsa-miR-195-3p, hsa-miR-2110, hsa-miR-3118, hsa-miR-3130-3p, hsa-miR-3163, hsa-miR-3185, hsa-miR-323b-3p, hsa-miR-373-3p, hsa-miR-4272, hsa-miR-4318, hsa-miR-4320, hsa-miR-4328, hsa-miR-491-3p, hsa-miR-512-3p, hsa-miR-520a-3p, hsa-miR-520d-3p,
hsa-miR-576-3p, hsa-miR-655-3p, hsa-miR-943
